AANAT (Homo sapiens): relations recorded in curated interaction databases

AANAT interacts with BHLHE40 (IntAct/BioGRID) [PMID 25416956, 25910212]; CIDEB (BioGRID) [PMID 33961781]; EIF4E3 (IntAct/BioGRID) [PMID 32296183]; F2 (HPRD) [PMID 11427721]; GRB10 (IntAct/BioGRID) [PMID 32296183]; KRTAP8-1 (IntAct/BioGRID) [PMID 32296183]; MDFI (IntAct/BioGRID) [PMID 25416956, 25910212]; NACC2 (BioGRID) [PMID 33961781]; PRKACA (HPRD) [PMID 11336675]; UBB (BioGRID) [PMID 33961781]; YWHAZ (BIND/IntAct/BioGRID/HPRD) [PMID 11336675, 15644438].